Organism: Sus scrofa
Source: Gene Ontology annotations
Aspect: molecular function
Evidence codes: IBA biological aspect of ancestor; IEA electronic annotation

Genes annotated directly (1):
- A0A287B7A1: enables, IBA

Genes annotated directly: enables, IEA (4):
- ACTB (actin beta)
- CD74 (CD74 molecule)
- CDK5RAP1 (CDK5 regulatory subunit associated protein 1)
- ATP2B4 (ATPase plasma membrane Ca2+ transporting 4)

GO term: nitric-oxide synthase binding
Binding to nitric-oxide synthase.
Identifier: GO:0050998
Synonyms: NOS binding
Parent terms: is a enzyme binding
